Relations of Homo sapiens CHST8 in curated interaction databases, through Pathway Commons

CHST8 interacts with ADGRG6 (BioGRID) [PMID 33961781]; APLP2 (BioGRID) [PMID 33961781]; APP (BioGRID) [PMID 33961781]; ARL10 (IntAct/BioGRID) [PMID 26186194, 28514442, 33961781]; B3GALNT2 (IntAct/BioGRID) [PMID 26186194, 28514442, 33961781]; B4GALT5 (BioGRID) [PMID 33961781]; C1QBP (IntAct/BioGRID) [PMID 26186194, 28514442, 33961781]; CALU (BioGRID) [PMID 33961781]; CANX (IntAct/BioGRID) [PMID 26186194, 28514442, 33961781]; CHAT (IntAct) [PMID 32814053]; CHCHD2 (IntAct/BioGRID) [PMID 26186194, 28514442, 33961781]; CLGN (BioGRID) [PMID 33961781]; CLSTN1 (IntAct/BioGRID) [PMID 26186194, 28514442]; CLSTN3 (BioGRID) [PMID 33961781]; CNTNAP1 (BioGRID) [PMID 33961781]; DNAJC16 (BioGRID) [PMID 33961781]; DPY19L1 (BioGRID) [PMID 33961781]; EDEM2 (IntAct/BioGRID) [PMID 26186194, 28514442, 33961781]; EDEM3 (BioGRID) [PMID 33961781]; ERGIC1 (BioGRID) [PMID 33961781]; ERGIC2 (BioGRID) [PMID 33961781]; ERLEC1 (BioGRID) [PMID 33961781]; FAM3C (IntAct/BioGRID) [PMID 26186194, 28514442, 33961781]; FBL (IntAct/BioGRID) [PMID 26186194, 28514442, 33961781]; FBXO2 (BioGRID) [PMID 33961781].
CHST8 interacts with FGFR3 (IntAct) [PMID 32814053]; FRAS1 (IntAct/BioGRID) [PMID 26186194, 28514442]; FREM2 (BioGRID) [PMID 26186194]; FSTL1 (IntAct/BioGRID) [PMID 28514442]; FUT8 (BioGRID) [PMID 33961781]; GAL3ST1 (IntAct/BioGRID) [PMID 26186194, 28514442, 33961781]; GALNT12 (IntAct/BioGRID) [PMID 26186194, 28514442, 33961781]; GDF15 (BioGRID) [PMID 33961781]; GNPTAB (BioGRID) [PMID 33961781]; GPC6 (BioGRID) [PMID 26186194]; GSN (IntAct) [PMID 32814053]; HLA-DRA (BioGRID) [PMID 33961781]; HLA-DRB1 (BioGRID) [PMID 33961781]; HLA-DRB3 (BioGRID) [PMID 33961781]; HLA-F (BioGRID) [PMID 33961781]; HSPA5 (BioGRID) [PMID 33961781]; JMJD4 (IntAct/BioGRID) [PMID 26186194, 28514442, 33961781]; LMAN2 (BioGRID) [PMID 33961781]; LMAN2L (BioGRID) [PMID 33961781]; LMF1 (BioGRID) [PMID 33961781]; LRRC1 (BioGRID) [PMID 33961781]; MAN1A1 (BioGRID) [PMID 33961781]; MOXD1 (BioGRID) [PMID 26186194]; MRS2 (IntAct/BioGRID) [PMID 26186194, 28514442, 33961781]; NDUFS8 (BioGRID) [PMID 33961781].
CHST8 interacts with NOP9 (BioGRID) [PMID 26186194]; OS9 (BioGRID) [PMID 33961781]; P3H4 (IntAct/BioGRID) [PMID 26186194, 28514442, 33961781]; PAK4 (BioGRID) [PMID 33961781]; PON2 (BioGRID) [PMID 33961781]; PTRH2 (BioGRID) [PMID 33961781]; RBM23 (IntAct/BioGRID) [PMID 26186194, 28514442]; RBM27 (IntAct/BioGRID) [PMID 26186194, 28514442]; RCN2 (BioGRID) [PMID 33961781]; RRP1 (IntAct/BioGRID) [PMID 26186194, 28514442, 33961781]; SEC62 (BioGRID) [PMID 26186194]; SEL1L (BioGRID) [PMID 33961781]; SELENON (IntAct/BioGRID) [PMID 26186194, 28514442, 33961781]; SLC30A9 (BioGRID) [PMID 33961781]; SLC39A7 (BioGRID) [PMID 33961781]; SPATA20 (BioGRID) [PMID 33961781]; STX10 (BioGRID) [PMID 33961781]; TAPBP (BioGRID) [PMID 33961781]; THEM6 (BioGRID) [PMID 33961781]; TMBIM6 (BioGRID) [PMID 33961781]; TMED1 (BioGRID) [PMID 26186194, 33961781]; TMED10 (BioGRID) [PMID 33961781]; TMED2 (IntAct/BioGRID) [PMID 26186194, 28514442, 33961781]; TMED3 (BioGRID) [PMID 33961781]; TMED4 (IntAct/BioGRID) [PMID 26186194, 28514442, 33961781].
CHST8 interacts with TMED5 (BioGRID) [PMID 33961781]; TMED9 (IntAct/BioGRID) [PMID 26186194, 28514442, 33961781]; TMEM160 (BioGRID) [PMID 26186194, 33961781]; TMEM59 (BioGRID) [PMID 33961781]; TMX3 (BioGRID) [PMID 33961781]; TOR3A (IntAct/BioGRID) [PMID 26186194, 28514442, 33961781]; TTC13 (BioGRID) [PMID 33961781]; TXNDC11 (IntAct/BioGRID) [PMID 26186194, 28514442, 33961781]; UBE2J1 (BioGRID) [PMID 33961781]; UGGT1 (BioGRID) [PMID 33961781]; YBEY (BioGRID) [PMID 26186194].